Organism: Homo sapiens
Source: Harmonizome
Gene-disease associations curated from genetic association studies

HLA-A, HLA-B, HLA-C, HLA-DRB1 (autoimmune diseases; cholangitis, sclerosing; disease cluster belonging to disease group immune (Genetic Association Database))
COL1A1 (mild osteogenesis imperfecta; Osteogenesis imperfecta type I is a mild type of osteogenesis imperfecta (OI; see this term), a genetic disorder characterized by increased bone fragility, low bone mass and susceptibility to bone fractures. (Orphanet Rare Disease Ontology, Orphanet_216796))
COL1A1, ESR1, IGF1, VDR (biliary cirrhosis; liver cirrhosis, biliary; osteoporosis; disease cluster belonging to disease group metabolic (Genetic Association Database))
EPAS1 (hypertension, pulmonary; polycythemia; disease cluster belonging to disease group cardiovascular (Genetic Association Database))
IL18 (asthma; juvenile arthritis; disease cluster belonging to disease group immune (Genetic Association Database))
ACE, APOB, CETP, PON1 (coronary artery disease; coronary stenosis; disease cluster belonging to disease group cardiovascular (Genetic Association Database))
TNFSF11 (bone resorption; calcinosis; disease cluster belonging to disease group unknown (Genetic Association Database))
STAT6 (ascaris infection; disease cluster belonging to disease group infection (Genetic Association Database))
PKD1, PKD2 (hypertension; polycystic kidney, autosomal dominant; disease cluster belonging to disease group cardiovascular (Genetic Association Database))
HTT (chronic progressive chorea; memory disorders; disease cluster belonging to disease group neurological (Genetic Association Database))
IL13, IL4, IL5 (schistosomiasis japonica; A schistosomiasis that involves parasitic infection of the intestine caused by Schistosoma mansoni, Schistosoma intercalatum or Schistosomiasis japonicum. The symptoms include fever, cough, abdominal pain, diarrhea, hepatosplenomegaly, colonic polyposis with bloody diarrhea and eosinophilia. (Human Disease Ontology, DOID_0050597))
HTR2A (bedwetting; constipation; diurnal enuresis; nocturnal enuresis; sleep arousal disorders; disease cluster belonging to disease group unknown (Genetic Association Database))
ASXL1, JAK2, MPL, TET2 (myeloproliferative disorders)
CHRNA7 (chromosome deletion; epilepsy, generalized;; disease cluster belonging to disease group unknown (Genetic Association Database))
HLA-A, HLA-B, HLA-C, HLA-DRB1, IL1A (asthma; nasal polyps; disease cluster belonging to disease group immune (Genetic Association Database))
HLA-A, HLA-B, HLA-C, HLA-DQB1, HLA-DRB1 (bites and stings; bites stings; hypersensitivity; disease cluster belonging to disease group unknown (Genetic Association Database))
PROX1 (hiv-1 disease progression; disease cluster belonging to disease group infection (Genetic Association Database))
HSD11B1, VWF (cushing syndrome; An adrenal gland hyperfunction that is caused by overactivity of the adrenal cortex caused by a tumor of the pituitary gland. (Human Disease Ontology, DOID_12252))
SLC11A1 (anemia, iron-deficiency; iron deficiency anaemia; tuberculosis, pulmonary; disease cluster belonging to disease group hematological (Genetic Association Database))
MLH1, MSH2, MSH6 (anticipation, genetic; colorectal neoplasms, hereditary nonpolyposis; disease cluster belonging to disease group cancer (Genetic Association Database))
NPM1 (leukemia, myelocytic, acute; leukemia, myeloid, acute; leukemias, acute myeloblastic; disease cluster belonging to disease group cancer (Genetic Association Database))
HLA-A, HLA-B, HLA-DRB1, IL12B, TNF (hiv infections; neuritis; somatosensory disorders; disease cluster belonging to disease group infection (Genetic Association Database))
CEP85L, GRID1, PLN, SLC25A46, SLC35F1, WWOX (cardiac structure and function; disease cluster belonging to disease group cardiovascular (Genetic Association Database))
FKBP5 (recurrence)
AMH, AMHR2 (polycystic ovary syndrome; premature ovarian failure; disease cluster belonging to disease group metabolic (Genetic Association Database))
COMT (susceptibility to lead; disease cluster belonging to disease group unknown (Genetic Association Database))
CHRNA2, CHRNA4, CHRNB2 (epilepsy, frontal lobe)
F2, F5 (thrombophilia; varicose ulcer; varicose veins; disease cluster belonging to disease group hematological (Genetic Association Database))
CDKN1A, CXCL8, IL1B, IL1RN, TP53 (gastritis, chronic atrophic; stomach cancer; disease cluster belonging to disease group cancer (Genetic Association Database))
GDNF, GFRA1, RET (hirschsprung disease; hydronephrosis; vesico-ureteral reflux; disease cluster belonging to disease group unknown (Genetic Association Database))

Collection: GAD Gene-Disease Associations
